# MP_ABNORMAL_SKELETON_DEVELOPMENT

Organism: Mus musculus
Source: MSigDB 2026.2.Mm, Mammalian Phenotype Ontology

any anomaly in the formation of bone tissue

Members (443):
Cyp26b1, Wwox, Trps1, Ddrgk1, Slc30a5, Opa3, Lgals3, Galc, Fgf21, Bmper, Slc35d1, Enpp1, Rai1, Cbs, Smad3, Il6st, Chuk, Col12a1, Prkg2, Poc1a, Chrd, Axin2, Cemip, Il6, Dkk2,
Psen1, Tent5a, Fosl2, Tmem53, Nkx3-2, Naa10, Mks1, Camk4, Nbr1, Dmrt2, Pbx1, Ncdn, Smpd3, Nr3c1, Cst5, Arl6, Ebf2, Slc39a13, B3glct, Rgs10, Cxxc5, Meox1, Sh3bp2, Sfrp2, Tgfbr3,
Gdf5, Csf1r, Gnptab, Bmp5, Csgalnact1, Plekho1, Pfas, Cd47, Mmp9, Nfkb2, Matn1, Ostm1, Qrfpr, Lif, Fst, Tbx15, Adamts10, Tmem107, Ly6a, Ptpre, Prickle1, Creb3l1, Hells, Dmp1, Cacna1h,
Ror2, Ebf1, Cnot3, Smad5, Egr2, Mtnr1a, Pmm2, Stac3, Ano5, Stat1, Pkdcc, Kl, Spred2, Tnnt3, Gli2, Sp7, Tnfrsf11a, Msx2, Nlrp3, Sec23a, Flnb, Intu, Casr, Fgf18, Col10a1,
Col5a2, Terc, Zfp521, Gas5, Sqstm1, Ifngr1, Mycn, Islr, Fgfr3, Rgn, Ibsp, Hivep3, Vangl2, Mex3c, Mmp13, Ctsl, Duox2, Postn, Lrp6, Apaf1, Aph1a, Memo1, Gusb, Prkcd, Mdfi,
Arid5b, Galns, Prkaca, Notch3, Etl4, Lmx1a, Noto, Tulp3, Slc4a2, Ifitm5, Lepr, Ten1, Fat4, Matn3, Fkbp8, Cldn18, Tm7sf2, Dlx5, Vcp, Dpp3, Nfix, Twist1, Tfpi, Trpm6, Hspg2,
Atf2, Twsg1, Ptpn2, Bpnt2, Crebbp, Mmp2, Spry2, Crtap, Slc39a14, Cnn1, Cant1, Xylt1, Tob1, T, Gsn, Ift80, Creb3l2, Twist2, Ihh, Arsb, Usp1, Tnfsf14, Syk, Fblim1, Id1,
Piga, Bgn, Adamts17, Ski, Chsy1, Hdac4, Dnmt3a, Tulp4, Il20ra, Cdkn1c, Thrb, Scube2, Slc34a1, Hyal2, Comp, Nppc, Atr, Naca, Uncx, Acp5, Satb2, Sp3, Runx3, Mecom, Mgp,
Notch2, Tns3, Fgfr2, Tmem119, Scx, Fgfrl1, Asah1, Nell1, Cyp27b1, Itgb1bp1, Ano6, Adam17, Cd44, Slc35a3, Pax8, Casp3, Mbtps2, Hoxc4, Thra, Ccn3, Ptgs2, Nog, Itih5, Cep57, Pitx2,
Pex7, Sumf1, Hcst, Gas1, Chd4, G6pc1, Gpr68, Fzd9, Ccr2, Slc10a7, Rassf2, Foxc1, Nos1, P2rx7, Papss2, Epha2, Kitl, Tbx6, Cav1, Igf1, Ppard, Ptger2, Ext1, Gt(ROSA)26Sor, Adam8,
Bbln, Wnt9a, Col11a2, Prrx1, Tle4, Cbfb, Mia3, Tgfbr1, Uhrf1, Cebpb, Il10, Kdm6b, Hhat, Rarg, Rpl38, Col1a1, Tob2, Gsk3b, Lep, Sik3, Dcstamp, Cd40lg, Phex, Plcg2, Ltbp3,
Tcf15, Pmepa1, Fgf9, Evc, Chst11, Atp6v1h, Hes7, Alpl, Zfp467, Myf6, Col27a1, Chad, Gulp1, Ggt1, Snap25, Asap1, Gulo, Fam20c, Aktip, Sox9, Bmpr1b, Fam20b, Tnfsf11, Tyrobp, Hs6st1,
Mesp2, Jdp2, Tm4sf19, Slc7a7, Selenow, Ccn2, Mir185, Tbx22, Mitf, Smarcal1, Myf5, Traf6, Lbr, Hoxb8, Glce, Tmem64, Ptger4, Lasp1, Atp2a2, Tbx18, Fgfr1, Clec2d, Psip1, Ext2, Il11,
Hoxa2, Sh3pxd2b, Pparg, Fos, Col2a1, Rpl10a, Pitx1, Glg1, Atf4, Idua, Tmem178, Npr2, Shh, Kat6b, Hapln1, P3h1, Fgf23, Inpp5d, Pth, Pdk4, Dchs1, Rps6ka3, Tlr4, Tars3, Pds5b,
Esr2, Dym, Rab33b, Tmem263, Tgfb2, Snx10, Dph1, Loxl3, Bnc2, Disp1, Pdgfc, Mir140, Rxra, Siglec15, Gja1, Med31, Trip11, Fbn2, Rab23, Prkar1a, Kmt2a, Nos2, Mir188, Nos3, Tacc3,
Mmp14, Runx2, Acan, Ddr2, Suz12, Tcirg1, Gpc6, Tshr, Pth1r, Clec11a, Esr1, Pax1, Oscar, Lmx1b, Cilk1, Socs2, Zbtb40, Tnfrsf11b, Itga10, Esrra, Eif2ak3, Tnni2, Ghr, Atp6v0d2, Adrb2,
Gab2, Was, Pbx4, Traf4, Ghrhr, Inpp4b, Dll3, Id4, Akr1a1, Csf1, Il17rb, Msx1, Pkd1, Igf2, Foxc2, Egfr, Col11a1, Src, Serpinf1, Adamtsl2, Spin4, Prg4, Clec3b, Npr3, Gsx1,
Slc4a4, Pthlh, Nabp2, Gpr55, Slc37a4, Wwp1, Suco, Dusp6, Slc26a2, Ctsk, Evc2, Sbno2, Ank, Irs1, Gpc3, Dnmt3b, Lfng, Vdr

Exact source: MP:0002113
